Kinase: PKN1 (protein kinase N1)
Species: Homo sapiens
Database: KEA3, Cheng.PPI library
Content: binding partners compiled by Cheng and colleagues

Interacting proteins (33):
ZNF282 TRAF2 PLD1 PDPK1 HDAC6 VIM NEFL TUBA1A TUBB MAP2K6 MAP2K3 NEUROD2 CD44 MAPK14 CCNT2 ACTN1 ARHGAP10 MARCKS AKAP9 MAPK12 CASP3 CDC25C BUD23 RHOA HDAC5
CCDC85B MAPT ZFAND6 PDK1 SPRR2D ARHGAP26 CDR2 NEFH
